# steroid hormone biosynthetic pathway

Organism: Mus musculus
Source: Rat Genome Database Pathway Ontology annotations
Evidence codes: IEA electronic annotation; ISO sequence orthology; TAS traceable author statement

Those metabolic reactions involved in the synthesis of steroid hormones. All steroid hormones are derived from cholesterol. Steroid hormone metabolism is extremely complex and its molecular details are incompletely understood. De novo steroid biosynthesis is confined to very few tissues, primarily the adrenals, the gonads and the placenta.

Genes annotated directly (10):
- Akr1c6 (aldo-keto reductase family 1, member C6): ISO from SMPDB
- Cyp11a1 (cytochrome P450, family 11, subfamily a, polypeptide 1): IEA from KEGG; ISO from SMPDB; ISO PMID:18821018
- Cyp17a1 (cytochrome P450, family 17, subfamily a, polypeptide 1): IEA from KEGG; ISO from SMPDB; ISO PMID:18821018
- Cyp19a1 (cytochrome P450, family 19, subfamily a, polypeptide 1): IEA from KEGG; ISO PMID:15583024
- Fdx1 (ferredoxin 1): ISO PMID:18821018
- Fdxr (ferredoxin reductase): ISO PMID:18821018
- Hsd3b1 (hydroxy-delta-5-steroid dehydrogenase, 3 beta- and steroid delta-isomerase 1): IEA from KEGG; ISO from SMPDB; ISO PMID:15583024
- Hsd3b6 (hydroxy-delta-5-steroid dehydrogenase, 3 beta- and steroid delta-isomerase 6): IEA from KEGG; ISO PMID:15583024
- Por (cytochrome p450 oxidoreductase): ISO PMID:18821018
- Star (steroidogenic acute regulatory protein): TAS PMID:18821018

Genes annotated directly: IEA from KEGG (45):
Hsd17b3, Hsd17b6, Cyp1b1, Comt, Akr1c18, Srd5a1, Hsd17b8, Sts, Hsd17b2, Cyp7b1, Hsd17b12, Hsd3b5, Ugt2a1, Ugt2a2, Cyp3a13, Cyp3a11, Ugt2b5, Hsd3b2, Ugt2b38, Cyp11b2, Ugt1a6b, Hsd17b7, Hsd17b1, Cyp3a16, Ugt2a3,
Ugt2b36, Cyp3a25, Cyp3a44, Ugt1a5, Srd5a3, Sult1e1, Ugt1a2, Sult2b1, Ugt1a9, Hsd3b4, Ugt2b1, Cyp3a41a, Ugt1a6a, Cyp1a1, Ugt1a1, Ugt2b34, Srd5a2, Ugt1a10, Ugt1a7c, Cyp7a1

Genes annotated directly: IEA from KEGG; ISO from SMPDB (5):
Akr1d1, Cyp11b1, Cyp21a1, Hsd11b1, Hsd11b2

Further genes annotated to more specific terms (1):
Sult2a1

Identifier: PW:0000040
Parent terms: is a steroid biosynthetic pathway; is a steroid hormone metabolic pathway
Child terms with annotated genes: C21-steroid hormone biosynthetic pathway (11); C19-steroid hormone biosynthetic pathway (14); C18-steroid hormone biosynthetic pathway (15)
